microRNA set: regulation of complement activation (GO:0030449)
Species: Homo sapiens
Database: miEAA, GO Annotations indirect mature

microRNAs (255):
hsa-let-7a-5p, hsa-let-7b-5p, hsa-let-7c-5p, hsa-let-7d-5p, hsa-let-7e-5p, hsa-let-7f-5p, hsa-let-7g-5p, hsa-let-7i-5p, hsa-miR-106b-3p, hsa-miR-10a-5p, hsa-miR-1183, hsa-miR-1237-3p, hsa-miR-1238-3p, hsa-miR-124-3p, hsa-miR-1248, hsa-miR-1249-5p, hsa-miR-1252-5p, hsa-miR-1275, hsa-miR-1277-5p, hsa-miR-1292-3p, hsa-miR-1296-3p, hsa-miR-1297, hsa-miR-1304-5p, hsa-miR-130b-5p, hsa-miR-132-3p,
hsa-miR-1321, hsa-miR-136-5p, hsa-miR-141-3p, hsa-miR-142-5p, hsa-miR-146a-5p, hsa-miR-149-3p, hsa-miR-16-5p, hsa-miR-181b-2-3p, hsa-miR-181b-3p, hsa-miR-190a-3p, hsa-miR-192-3p, hsa-miR-193a-3p, hsa-miR-193b-3p, hsa-miR-193b-5p, hsa-miR-1972, hsa-miR-198, hsa-miR-200a-3p, hsa-miR-202-3p, hsa-miR-218-5p, hsa-miR-2276-5p, hsa-miR-2355-5p, hsa-miR-25-3p, hsa-miR-26a-5p, hsa-miR-26b-5p, hsa-miR-301a-3p,
hsa-miR-30a-3p, hsa-miR-30a-5p, hsa-miR-30b-5p, hsa-miR-30c-5p, hsa-miR-3120-5p, hsa-miR-3126-5p, hsa-miR-3144-3p, hsa-miR-3148, hsa-miR-3170, hsa-miR-3171, hsa-miR-3190-3p, hsa-miR-3200-3p, hsa-miR-340-5p, hsa-miR-34b-3p, hsa-miR-3529-5p, hsa-miR-3609, hsa-miR-361-3p, hsa-miR-3613-3p, hsa-miR-3667-3p, hsa-miR-3679-3p, hsa-miR-3692-3p, hsa-miR-375-3p, hsa-miR-376c-3p, hsa-miR-378a-5p, hsa-miR-378j,
hsa-miR-379-5p, hsa-miR-3912-5p, hsa-miR-3919, hsa-miR-3925-5p, hsa-miR-3926, hsa-miR-3927-3p, hsa-miR-3938, hsa-miR-410-3p, hsa-miR-412-3p, hsa-miR-4251, hsa-miR-4256, hsa-miR-4270, hsa-miR-4278, hsa-miR-432-3p, hsa-miR-4323, hsa-miR-4420, hsa-miR-4433a-3p, hsa-miR-4433b-3p, hsa-miR-4441, hsa-miR-4458, hsa-miR-4465, hsa-miR-4481, hsa-miR-4489, hsa-miR-4496, hsa-miR-4500,
hsa-miR-4510, hsa-miR-4525, hsa-miR-4645-3p, hsa-miR-4650-5p, hsa-miR-4659a-3p, hsa-miR-4659b-3p, hsa-miR-4665-5p, hsa-miR-4716-3p, hsa-miR-4723-5p, hsa-miR-4728-5p, hsa-miR-4738-3p, hsa-miR-4739, hsa-miR-4745-5p, hsa-miR-4750-3p, hsa-miR-4752, hsa-miR-4753-3p, hsa-miR-4756-5p, hsa-miR-4760-3p, hsa-miR-4768-3p, hsa-miR-4776-3p, hsa-miR-4782-5p, hsa-miR-4799-5p, hsa-miR-484, hsa-miR-488-5p, hsa-miR-5000-5p,
hsa-miR-5010-5p, hsa-miR-5011-5p, hsa-miR-508-5p, hsa-miR-5089-5p, hsa-miR-515-5p, hsa-miR-5189-3p, hsa-miR-518c-5p, hsa-miR-519e-5p, hsa-miR-520a-5p, hsa-miR-521, hsa-miR-525-5p, hsa-miR-532-5p, hsa-miR-539-5p, hsa-miR-542-3p, hsa-miR-548a-5p, hsa-miR-548ab, hsa-miR-548ac, hsa-miR-548ad-5p, hsa-miR-548ae-3p, hsa-miR-548ae-5p, hsa-miR-548ah-3p, hsa-miR-548ah-5p, hsa-miR-548aj-3p, hsa-miR-548ak, hsa-miR-548am-3p,
hsa-miR-548am-5p, hsa-miR-548ap-5p, hsa-miR-548aq-3p, hsa-miR-548aq-5p, hsa-miR-548ar-5p, hsa-miR-548as-3p, hsa-miR-548as-5p, hsa-miR-548au-5p, hsa-miR-548ay-5p, hsa-miR-548az-5p, hsa-miR-548b-5p, hsa-miR-548bb-3p, hsa-miR-548bb-5p, hsa-miR-548c-3p, hsa-miR-548c-5p, hsa-miR-548d-3p, hsa-miR-548d-5p, hsa-miR-548h-3p, hsa-miR-548h-5p, hsa-miR-548i, hsa-miR-548j-3p, hsa-miR-548j-5p, hsa-miR-548m, hsa-miR-548o-5p, hsa-miR-548t-5p,
hsa-miR-548w, hsa-miR-548x-3p, hsa-miR-548y, hsa-miR-548z, hsa-miR-5582-3p, hsa-miR-559, hsa-miR-5590-3p, hsa-miR-5697, hsa-miR-5698, hsa-miR-5706, hsa-miR-6085, hsa-miR-610, hsa-miR-6124, hsa-miR-6127, hsa-miR-6129, hsa-miR-6130, hsa-miR-6133, hsa-miR-619-5p, hsa-miR-625-5p, hsa-miR-626, hsa-miR-627-3p, hsa-miR-6506-5p, hsa-miR-6508-5p, hsa-miR-651-3p, hsa-miR-6516-3p,
hsa-miR-656-3p, hsa-miR-664a-3p, hsa-miR-664b-5p, hsa-miR-670-3p, hsa-miR-6732-5p, hsa-miR-6734-3p, hsa-miR-6742-5p, hsa-miR-6750-5p, hsa-miR-6754-3p, hsa-miR-6754-5p, hsa-miR-6759-3p, hsa-miR-6760-3p, hsa-miR-6768-5p, hsa-miR-6785-5p, hsa-miR-6793-3p, hsa-miR-6794-5p, hsa-miR-6797-5p, hsa-miR-6802-3p, hsa-miR-6805-5p, hsa-miR-6809-3p, hsa-miR-6813-3p, hsa-miR-6813-5p, hsa-miR-6822-5p, hsa-miR-6831-5p, hsa-miR-6833-5p,
hsa-miR-6834-5p, hsa-miR-6839-5p, hsa-miR-6844, hsa-miR-6846-3p, hsa-miR-6846-5p, hsa-miR-6848-5p, hsa-miR-6853-3p, hsa-miR-6855-5p, hsa-miR-6856-3p, hsa-miR-6859-3p, hsa-miR-6870-5p, hsa-miR-6875-3p, hsa-miR-6875-5p, hsa-miR-6876-3p, hsa-miR-6883-5p, hsa-miR-6884-3p, hsa-miR-7106-5p, hsa-miR-7111-5p, hsa-miR-765, hsa-miR-766-5p, hsa-miR-7845-5p, hsa-miR-7977, hsa-miR-8065, hsa-miR-8067, hsa-miR-875-5p,
hsa-miR-921, hsa-miR-92a-3p, hsa-miR-93-3p, hsa-miR-942-5p, hsa-miR-98-5p
